# RBBP6

Organism: Homo sapiens
Source: Enrichr library BioPlex 2017
Set type: proteins that physically interact with the named protein or belong to its complex
Resource: http://bioplex.hms.harvard.edu/

Genes (11):
CDX1, CLK2, CLK3, CPSF6, GSPT2, PNN, RBM4, TRA2A, TRPC4AP, ZC3H18, ZNF576
